microRNA: hsa-miR-3934-5p
Species: Homo sapiens
Database: DIANA-TarBase v9

Targets supported by HITS-CLIP (130):
AGRN AHCYL1 AKAP1 ALDH1L1 AMPH AP2A2 APLP1 ATP1A3 ATP2B3 ATP6V1B2 BCAS2 BLTP1 BMPR2 BRD4 BRSK2 CALM3 CAMKV CD164 CD9 CDK17 CEP76 CHD5 CLTC CNTN1 CNTNAP2
CPEB3 CSK CTNNA2 CX3CL1 DDIT4 DKK3 DOCK3 DPYSL2 DRAP1 ENSG00000256206 ENSG00000285505 ENSG00000285635 ERBIN ETF1 FAM171B FBXL16 FHL1 FTO FUT9 GMPS GNB5 GOLPH3 GPR137B GRB10 GRIA3
HECTD4 HIVEP2 HLA-B HUWE1 IL6ST IMMT JUNB KAT6B KCNA3 KCNJ8 KDM5C KIF1B KIF5A KSR2 LANCL2 LDB1 LMTK3 LRRC8A MAPK3 MAPRE2 MARK3 MBNL2 MEF2D MESD MIGA1
MINK1 MLLT10 MYCBP2 NBN NOTCH1 NRIP1 NRXN1 NTM OGT PCSK2 PDGFRB PEBP1 PHIP PIGT PIN1 PITRM1 PLEKHB2 PLP1 PNPLA6 PNRC1 PPM1E PPP2CA PRKCA PRPF19 PSMA1
QKI RAB3C RPL10A SCG2 SCN1A SCN2A SEPTIN2 SETX SEZ6L SHMT2 SLC12A2 SLC12A5 SLC22A17 SLF2 SMG1 SORL1 SPIN1 SPTBN1 SYT1 SYT16 TBC1D9B TCF7L2 TJP1 TMF1 TOP1
TRIM2 TSPAN7 TTC7B YWHAQ ZNF680

Targets supported by HITS-CLIP, PAR-CLIP (19):
- ABI1 (abl interactor 1)
- ANKFY1 (ankyrin repeat and FYVE domain containing 1)
- BCLAF1 (BCL2 associated transcription factor 1)
- BHLHE40 (basic helix-loop-helix family member e40)
- CPEB4 (cytoplasmic polyadenylation element binding protein 4)
- DICER1 (dicer 1, ribonuclease III)
- GNAS (GNAS complex locus)
- GNB2 (G protein subunit beta 2)
- ILF2 (interleukin enhancer binding factor 2)
- LRRC4B (leucine rich repeat containing 4B)
- MORF4L2 (mortality factor 4 like 2)
- MT-CO3 (mitochondrially encoded cytochrome c oxidase III)
- MTMR4 (myotubularin related protein 4)
- MTUS1 (microtubule associated scaffold protein 1)
- NCOR2 (nuclear receptor corepressor 2)
- OSBPL8 (oxysterol binding protein like 8)
- PEA15 (proliferation and apoptosis adaptor protein 15)
- PPP1CB (protein phosphatase 1 catalytic subunit beta)
- TRIO (trio Rho guanine nucleotide exchange factor)

Targets supported by PAR-CLIP (868):
ABCC10, ABL1, ABL2, ACAD8, ACSL4, ACTB, ACTG1, ADAP1, ADAR, ADGRL2, ADNP, ADNP2, AFF1, AFF4, AGO2, AHNAK, AHR, AIMP2, AK9, ALDOC, AMBRA1, AMD1, ANKH, ANKRD13A, ANKRD13C,
ANKRD50, ANLN, ANXA7, AP1G1, APPL1, ARB2A, ARFGAP1, ARFGEF2, ARHGAP1, ARHGAP17, ARHGAP19, ARHGAP30, ARHGEF39, ARID1A, ARL2BP, ARL6IP6, ARLN, ARMCX2, ASF1B, ASH2L, ATF1, ATF6, ATF7IP2, ATOSA, ATP10D,
ATP6V0E1, ATP6V1A, ATP8B2, ATRIP, ATRN, ATXN1, AUTS2, AXIN1, B3GNT2, BAZ1A, BAZ1B, BAZ2A, BCDIN3D, BCL10, BCL9, BCLAF3, BLOC1S6, BNIP2, BNIP3L, BORCS6, BPTF, BRD10, BRD8, BSG, BTF3L4,
BTG2, BUB1, C18orf54, C21orf91, C5orf24, C6orf136, CAB39, CACNB4, CACUL1, CALD1, CALM1, CAMSAP1, CAMSAP2, CAMTA1, CAMTA2, CAND1, CAPN2, CARHSP1, CARM1, CAT, CBX4, CCAR2, CCDC171, CCDC47, CCDC50,
CCDC6, CCL24, CCM2, CCNB1, CCNE2, CCNI, CCNJ, CCNL1, CCNT2, CCT7, CD200R1, CD274, CD48, CD55, CDC27, CDC37, CDK12, CDK6, CELF1, CEP97, CERS6, CFL2, CFLAR, CHD1, CHD7,
CHD8, CHD9, CHI3L2, CHIC1, CHMP3, CHST7, CHST9, CHTOP, CHURC1, CIITA, CIPC, CIROZ, CLCN3, CLDN12, CLEC16A, CLN5, CLOCK, CLTA, CLYBL, CNGB1, CNOT1, CNOT4, CNOT6, COBL, COG3,
COMMD2, COPB1, COPG1, COX5A, COX6A1, CPEB1, CPEB2, CREB1, CREBRF, CRK, CRKL, CRTC2, CS, CSE1L, CSNK1G2, CSRNP1, CTNND1, CTSC, CUL1, CWC22, CXXC4, CYB5D1, CYBRD1, CYLD, CYTH4,
DCAF10, DCAF13, DCAF7, DCUN1D3, DDHD2, DDI2, DDX3X, DDX5, DDX54, DENND11, DENND1A, DEPDC1, DEPDC5, DERL1, DERL2, DHRS1, DIMT1, DLG5, DLX2, DNAJA2, DNAJC11, DNPH1, DOT1L, DPH1, DUSP16,
DUSP5, DXO, DYNC1LI1, DYRK1A, E2F2, E2F5, E2F7, E2F8, ECPAS, EEF2, EFCAB14, EFR3A, EHD1, EHMT2, EID1, EIF3H, ELF4, ELK3, ELK4, ELOC, EMB, EMG1, EMP3, ENO1, ENSG00000284292,
EPC1, EPC2, EPDR1, EPM2AIP1, EPS15, ERGIC2, ETNK1, ETS1, ETS2, EWSR1, EXPH5, EXT1, F11R, FAM168A, FAM193A, FAM76A, FARS2, FAT2, FBL, FBRS, FBRSL1, FBXL18, FBXO22, FBXO28, FBXO38,
FBXW2, FBXW7, FBXW8, FDFT1, FEM1C, FGD3, FGF2, FKBP11, FLAD1, FNDC3B, FNIP1, FNIP2, FNTB, FOXE1, FOXK2, FOXP1, FRK, FRMD4A, FRYL, FSCN1, FSTL5, FUBP3, FXR1, FZD7, GAA,
GAB1, GANAB, GBA2, GBF1, GDF15, GET1, GLCCI1, GNAQ, GNB1, GOLGA7B, GORASP2, GPATCH8, GPCPD1, GPI, GPR174, GPR27, GRB2, GRPEL1, GSK3A, GSK3B, GSTCD, GTF3A, GTF3C5, H2AZ1, H2BC9,
H4C4, HBS1L, HDGF, HDHD2, HDIP1, HECTD1, HELLS, HILPDA, HIVEP1, HLA-C, HMGN3, HNRNPK, HNRNPM, HNRNPUL1, HOMEZ, HSF1, HSP90AA1, HSPA4L, HSPH1, HVCN1, HYCC1, IFI44L, IFNGR2, IL16, ILF3,
IMPDH1, INO80D, INSIG1, INTS14, IPO7, IQCB1, IQSEC1, IRF7, IRX3, IST1, ITGB2, ITGB4, JARID2, JMY, JUN, KBTBD2, KCNIP3, KCTD2, KCTD5, KCTD7, KDELR2, KDM1A, KDM2B, KEAP1, KHNYN,
KIF1C, KIF5B, KLC1, KLF11, KLF12, KLHL12, KLHL14, KLHL8, KMT2A, KMT2D, KMT2E, KYAT1, LAMC1, LAMP1, LARP1, LARP4, LDHB, LDLRAP1, LEF1, LEO1, LGALS1, LIMA1, LIPA, LMNB2, LMO4,
LPP, LRRC59, LRRC8B, LRRIQ1, LTA, LYL1, MACIR, MAGEB1, MAML1, MAN1A1, MAN1A2, MAP2, MAP4, MAP4K1, MAP4K4, MAPK6, MARCHF7, MAT2A, MAT2B, MAZ, MBD2, MBD6, MBNL3, MCF2L, MDFIC,
MDM4, MED13, MED13L, MED14, MED29, MED6, MEX3C, MFSD12, MGST1, MKNK2, MLF2, MOB3A, MON1B, MOSMO, MRPL19, MRPL47, MRTFB, MSI2, MSL2, MT-ATP6, MT-CO1, MT-CYB, MT-ND1, MT-ND4L, MT-ND5,
MTPN, MXD4, MXI1, MYB, MYH1, MYO1E, MYO6, MYO7B, MYPOP, MYSM1, MYT1, NAA25, NAA30, NARS1, NAT10, NCOA2, NDE1, NDRG1, NDUFA6, NDUFV3, NFATC2, NFATC2IP, NFKBIA, NFRKB, NIN,
NKTR, NKX2-3, NME6, NOP10, NPC2, NR1H2, NRROS, NSD3, NUCKS1, NUCLEOLIN, NUDT19, NUFIP2, NUP153, NUP188, NUP98, NUSAP1, OAS2, OBSCN, OBSL1, OCRL, OPA1, OSBPL1A, OTUD4, OTULIN, OXA1L,
OXR1, PANK4, PAPOLG, PATZ1, PBX3, PCBP2, PCGF5, PDE4B, PELI1, PEX5L, PGPEP1, PHACTR2, PHF12, PHF14, PHF20L1, PHLPP2, PI4KB, PIAS4, PIF1, PIK3C2A, PIK3CD, PIK3R1, PIK3R5, PIM3, PIP4K2A,
PITPNB, PJA2, PKIA, PKM, PKN2, PLA1A, PLAG1, PLAGL2, PLEKHM3, PLIN3, PLK1, PLP2, PNPO, POGZ, POLDIP2, POLG, POLR1F, POLR2B, POLR2M, POLR3A, POPDC1, POU2F2, PPFIBP1, PPIL2, PPM1A,
PPM1K, PPP1CC, PPP1R10, PPP1R15B, PPP1R37, PPP1R9B, PPP2R1B, PPP3R1, PPP4R1, PPP4R3A, PPP4R3B, PPRC1, PRC1, PRDM1, PRDM4, PRDX3, PREPL, PROSER1, PRPF31, PRPF40A, PRPF8, PSMB7, PSMD6, PSMG2, PSPC1,
PTBP3, PTPA, PTPN6, PUM1, QARS1, RAB3GAP1, RAB40A, RAB5IF, RABGAP1L, RACK1, RAD21, RAD23B, RAE1, RAF1, RANBP9, RANGAP1, RAP2C, RARS1, RASA1, RBM4, RBMXL1, RC3H1, RC3H2, RCOR1, RGL2,
RHOB, RHOF, RICTOR, RIOK3, RIPK2, RLF, RMDN1, RMND5A, RNF11, RNF114, RNF19A, RNGTT, RORA, RPIA, RPL13A, RPL15, RPL3, RPL30, RPLP0, RPN1, RPS19, RPS6KB1, RRAGA, RSBN1, RSL1D1,
RSRC2, RTF1, RTL8C, S100PBP, S1PR1, SAMTOR, SASS6, SBNO1, SCAMP1, SCD, SCIN, SCRIB, SEC23B, SEMA4C, SENP6, SERPINH1, SESN1, SESTD1, SETD1A, SETD1B, SETD5, SF3B1, SF3B6, SGMS1, SGPP1,
SH2B3, SH2D3C, SH3BGRL, SH3GL1, SHISA5, SHOC2, SIAH1, SIDT2, SIX3, SKA3, SKIL, SKP2, SLAIN2, SLAMF1, SLAMF7, SLBP, SLC16A7, SLC20A1, SLC22A5, SLC25A17, SLC25A3, SLC25A32, SLC29A1, SLC30A6, SLC35A4,
SLC38A2, SLC38A7, SLC39A8, SLC50A1, SLC5A3, SLC7A11, SLC7A7, SLC9A6, SMAD4, SMAP1, SMARCA4, SMARCA5, SMARCC2, SMC5, SMCR8, SMG7, SMPD1, SNAPC3, SNX12, SNX2, SOX5, SP2, SP3, SP6, SPCS3,
SPEN, SPHK2, SPMIP4, SPOP, SRPK1, SRRM2, SRSF10, SRSF11, SRSF5, SSH1, SSH2, STAM2, STARD7, STK35, STK38L, STRAP, STRN3, STX2, STYX, SUCO, SUPT5H, SWAP70, SYAP1, SYNCRIP, SYNGR2,
TAF4, TAF8, TAX1BP1, TBC1D25, TBC1D31, TBC1D4, TBL1XR1, TCERG1, TDP1, TEFM, TET2, TFCP2L1, THAP1, THEMIS2, TICAM1, TIPE2, TMBIM6, TMCC1, TMED10, TMED8, TMEM107, TMEM181, TMEM214, TMEM250, TMEM258,
TMEM41B, TMTC2, TMTC3, TNC, TNFAIP3, TNFRSF19, TNRC6B, TOE1, TOM1L2, TOR1AIP1, TOR2A, TP53, TP53INP1, TPGS2, TPRG1L, TRABD2B, TRAF3, TRANK1, TRIB1, TRIM13, TRIM25, TRIM26, TRIM39, TRIM39-RPP21, TRIOBP,
TRMT5, TSC22D1, TSC22D2, TSC22D3, TSLIG3B, TTBK2, TTC31, TTLL12, TUBB, TUBB2A, TXN, UBA5, UBAP2L, UBE2A, UBE2D3, UBE2G1, UBE2W, UBE3C, UBN2, UBQLN2, UBR2, UBR4, UQCRC1, URI1, UROD,
USP14, USP22, USP28, USP36, USP37, USP5, USPL1, VARS1, VASH2, VCPIP1, VMA21, VOPP1, VPS11, VPS13A, VPS35, VPS4A, VWA1, WASL, WDR77, WEE1, WNK1, WSB1, XPO6, XPO7, YAE1,
YBX3, YTHDF3, YWHAE, ZBED3, ZBED5, ZBED6, ZBTB20, ZBTB26, ZBTB34, ZBTB37, ZBTB39, ZBTB7B, ZC3HAV1L, ZCCHC3, ZDHHC6, ZFAND2A, ZFAND3, ZFP36, ZHX1, ZKSCAN5, ZMYND8, ZNF100, ZNF107, ZNF12, ZNF160,
ZNF175, ZNF184, ZNF207, ZNF208, ZNF24, ZNF253, ZNF28, ZNF281, ZNF282, ZNF304, ZNF320, ZNF33A, ZNF394, ZNF407, ZNF420, ZNF43, ZNF430, ZNF431, ZNF493, ZNF549, ZNF550, ZNF589, ZNF605, ZNF609, ZNF614,
ZNF618, ZNF655, ZNF676, ZNF678, ZNF682, ZNF708, ZNF714, ZNF724, ZNF728, ZNF730, ZNF791, ZNF800, ZNF805, ZNF85, ZNF91, ZNF92, ZSWIM6, ZXDA

Targets supported by qCLASH (1):
ACTN4
